Set: hsa-miR-3659
Species: Homo sapiens
Database: Harmonizome dataset TargetScan Predicted Nonconserved microRNA Targets
Link: http://www.targetscan.org/cgi-bin/targetscan/vert_70/targetscan.cgi?mirg=hsa-miR-3659
Set type: microRNA
Association: target gene-microRNA associations predicted using nonconserved miRNA seed sequences
Measurement: association by computational motif search

Genes (280):
NOTCH3, TRMT44, CLCA4, CDNF, RBM8A, UBA3, PACC1, KBTBD6, RASSF9, PTHLH, MCF2L2, SLC22A4, TNFSF9, CNOT6, NUDT12, TSC22D1, SLC7A5, CALML4, ADAMTS4, OSBPL1A, RSRP1, SLITRK2, CCDC74B, TASOR2, POMP,
ST13, MID1, POF1B, EYS, VIP, UBE2D1, EDNRB, MRPS18C, CCDC74A, PHF20L1, EPB41L2, TLK1, GBP1, C7, RBMX, GSTT2B, RXFP2, MALT1, SIGLECL1, TIMP2, GJA3, XPNPEP1, CCKAR, C1orf56, RPS6KC1,
CIITA, PHLDB2, GSTT2, PRSS23, SLC37A1, ZMYND15, LYPLAL1, PRDM2, DIAPH2, BCL7A, SKIC3, NUP43, RASGEF1B, PPFIBP1, TIAL1, ARPP21, SNAP91, FBLN1, RFC3, RALGAPA1, ANKRD12, SOX1, RARB, LONRF1, GOT2,
UBTD2, PCLO, TBX22, HPGD, IQCJ, IL5RA, CHD1, GIMAP1, SBF2, SIRPB1, TBKBP1, CDK2, ERMAP, CXCR6, PCMT1, TMEM233, MS4A7, SLC71A1, RIF1, FAM13A, MED26, HDGFL3, INTS7, BMERB1, TOR1A,
TMEM184B, PBLD, IRAK1BP1, HADHB, NT5M, SF3A3, IL33R, VDAC1, SELENOI, TPGS2, SPHKAP, PIK3R6, MEP1A, CYP19A1, RND3, KLHL6, ADAT1, FAM120C, NOD1, HTR3A, TSHZ3, SLC7A11, CMTR1, OR13A1, DECR2,
UBE2H, PLA2R1, RBM11, GRHL2, LGI2, MSH3, ZNF275, YLPM1, ZNF772, SUPT3H, AMIGO2, DEUP1, LAMC2, SPATA2L, PDZD2, TLCD3A, PIGL, PHKA1, CACNB4, SLC25A13, SLC46A2, SLC26A1, LURAP1L, TCP11L1, IFI44L,
KDM1B, GUCD1, SAXO2, PIN1, RBCK1, CLNK, ZNF367, RNF34, MYO9A, PAFAH1B2, TTI2, RAP2C, SP100, OXA1L, AHCTF1, PTER, NPEPPS, CCAR1, AASS, APEX1, PHLDA1, GFPT1, NUFIP2, RNF32, SEPSECS,
PCDH7, MANEAL, ZNF135, NCOA4, STARD3NL, MECOM, SIX4, TRIM36, BBIP1, DNAJB5, MORC1, PTPRZ1, KCNJ13, RBMXL1, ECM2, STK16, ROS1, TNFAIP1, KIF2A, SMARCC1, UBL4A, CCZ1B, EOGT, USP48, FAHD1,
ZCCHC14, ATRX, LMNB2, ZNF626, CCZ1, LMLN, COX16, SLC1A4, HPS6, POLR3K, MACROD2, WNK3, SYNJ2BP-COX16, MAP3K12, PIK3CG, MYNN, MRPL20, CLCN4, SLC49A4, CACYBP, DOCK4, TRIB1, TGM2, FAM120AOS, LRATD1,
CDKL2, ACP3, MRRF, HNF1A, DNAAF10, FAT4, HADH, BTBD1, PEX19, PLCXD3, PPP2R5C, IKBKB, ANKRD40, INPP5D, ARR3, DIP2C, KCTD10, ALDH3A2, ERLIN2, HR, BCL11B, OCA2, CCDC122, TEKT4P2, RWDD4,
TMPRSS11BNL, SNX20, IRF5, SPOCK3, CHM, SPICE1, ALS2, GUCY1A1, SLC38A10, C1QTNF7, C9orf152, PCDHAC1, KCNN4, ELOVL6, NXPH1, KLHL18, RFX4, MAP3K20, SHCBP1, SLC17A8, CCNYL1, METTL6, RNF185, SFT2D1, MIOS,
PRDX3, PRELID1, TM4SF20, VCAM1, VN1R1
